Organism: Homo sapiens
Source: ChEA3 tissue library, skin
Content: genes co-expressed with the factor in samples of this tissue

Co-expressed genes (300):
SIRT7, PLEKHH3, WNT7B, MED28P4, RPL19P18, PGAM1P9, PPP1R13L, MTND5P28, MICALL1, PYHIN5P, ZNF385A, PLEKHG6, SPINT1, NHSL3, BCAM, LLGL2, STAP2, PRSS8, ACTG1P18, GRB7, ARHGEF4, PRKD2, RXFP1, STARD10, DOCK6,
PLEKHM1, LMTK3, SYTL1, CRYBG2, RHBDF2, RSPO2, CCDC120, PRICKLE3, BAIAP2L1, JUP, PITPNM3, DUSP7, EPS8L2, INAVA, MKNK2, SOCS5P4, H2BC19P, FAM131A, ARHGAP27, MINK1, EVPLL, PHLDB3, JMJD7-PLA2G4B, CEACAM19, CAMSAP3,
SH2D3A, SEMA3F, EIF1, EPHB3, REEP4, PAK4, SLC6A9, CBLC, HSPB1, SACK1H, RP11-434D2.11, HES2, ALS2CL, MPST, MNT, TRIP10, FUT3, TRIM7, TMEM61, OSBPL2, MAP2K7, TMEM184A, CSNK1D, PLA2G4B, B4GALNT3,
TMC4, WBP2, RPS26P8, KRT17, CC2D1A, TGM1, SLC9A1, ZNF558, CNKSR1, RPL36P18, ZNF516, ADGRG1, CHMP4C, IL17RE, PLCH2, PTK6, ATP2C2, C22orf23, PLCD3, NELFA, SLC67A2, NECTIN1, IRX4, EFNA1, STXBP2,
TMEM45B, SNX15, CEP170B, RPL7AP12, ITPRIP, DTX2, SH3GL1P2, CBFA2T2, RP11-373E16.1, SLC44A2, C6orf132, ESRP2, WDR83, HR, MROH6, KLC3, TPSP2, TFEB, GRHL3, LSR, MBD1, ZNF185, CYTH2, SACK1G, ARHGEF5,
PLEKHN1, SEMA4B, SULT2B1, GJB3, TNK2, PAK6, MISP, BAIAP2, SSH3, LAD1, FAAH, SYS1-DBNDD2, MARK4, ULK1, RBBP8NL, CYP2W1, LAMA5, LRRC8A, PKP3, PHAF1, ATF6B, PPP2R3B, CRTC2, MARK2, EPS8L1,
FOXK2, MROH1, FOXP4, DDR1, SAT1, AJUBA, VPS37B, MBD6, TBC1D2, MARCHF9, MALL, TMC7, PLD2, ZNF213, ITPKC, WASH3P, TNNT2, FGF11, INTS11, PER1, MIDN, RBCK1, SLC20A2, ST14, ITPR3,
SFN, SACK1E, CDC42BPG, TMEM79, CDCP1, DUTP6, OSBP2, CES2, ELMO3, KLK11, ZNF598, TRIB3, EPHA2, ASS1P5, GNA15, ZNF444, MAPK13, AP000349.1, AP000349.2, CRB3, ENTPD2, GTPBP2, CCDC85C, IGSF9, CSTB,
SLC2A1, AKIRIN1P2, SCNN1B, RHBDL2, CHKB-CPT1B, S100A14, DBF4B, TOP6BL, AP1G2, TMEM80, TINCR, PLEKHG5, NARF, MED25, LRRC8E, ROBO3, ANKRD11, TAFAZZIN, EPO, RNF39, RP11-2C24.9, NOTCH1, PLPP2, C1orf116, RP11-129H15.1,
KCNK6, NDRG1, MIER2, LTBP4, TBX6, TRIM11, FLYWCH1, HAP1, PIM1, BRD4, PTPRF, KRT42P, PCK2, DUOX1, CBX4, OVOL2, EFNB1, KLK10, ALOXE3, ARRDC1, DDX51, SH3GLB2, AGAP3, LMNTD2, WASH6P,
CNOT12, S100A16, UBXN1, SPRR1B, FBRSL1, JAG2, ZC4H2, BAZ2A, IQCH, EGFL8, SYVN1, DUOXA1, TRPM4, FAM86HP, HOXC13, CXCL16, CCDC192, RARG, ZNF707, RHCG, EFNA3, CTD-3236F5.1, KRT80, RPL37P3, DOT1L,
SPINT2, PRRG2, USP21, NIPAL4, ZNF687, UBAP1, RPS2P39, LMX1B, TICAM1, UNC5B, ZNF384, MT-ND1, SERINC2, EPN1, APBA3, BCL9L, BICDL1, NOL3, B3GNT3, GPRC5C, ATG2A, AC007256.5, BICDL2, SLC67A1, FUT1

Transcription factor: GTF2IRD1 (GTF2I repeat domain containing 1)
